# 19749795-SuppTable2

Organism: Homo sapiens
Source: Harmonizome dataset GeneSigDB Published Gene Signatures
Set type: PubMedID
Association: gene-PubMedID associations by PubMedID of publication reporting gene signature
Measurement: association by data aggregation

Genes (23):
- NAP1L1 (nucleosome assembly protein 1 like 1)
- MLEC (malectin)
- MRPS2 (mitochondrial ribosomal protein S2)
- ACO1 (aconitase 1)
- E2F2 (E2F transcription factor 2)
- LINC00469 (long independently transcribed non-coding RNA 469)
- GLS (glutaminase)
- SLC47A1 (solute carrier family 47 member 1)
- IGF1R (insulin like growth factor 1 receptor)
- FASN (fatty acid synthase)
- PIEZO2 (piezo type mechanosensitive ion channel component 2)
- SLC35B4 (solute carrier family 35 member B4)
- TCF3 (transcription factor 3)
- HOMER3 (homer scaffold protein 3)
- FAM220A (family with sequence similarity 220 member A)
- CERK (ceramide kinase)
- CD28 (CD28 molecule)
- REEP1 (receptor accessory protein 1)
- MYRFL (myelin regulatory factor like)
- PRKDC (protein kinase, DNA-activated, catalytic subunit)
- TTC3 (tetratricopeptide repeat domain 3)
- TOX2 (TOX high mobility group box family member 2)
- F2R (coagulation factor II thrombin receptor)

Study: PMID:19749795
Link: http://genesigdb.org/genesigdb/signaturedetail.jsp?signatureId=19749795-SuppTable2
